Organism: Homo sapiens
Source: ChEA3 tissue library, osteoblast
Content: genes co-expressed with the factor in samples of this tissue

Co-expressed genes (300):
SCML2P2, RP11-266L9.6, RP11-266L9.3, KCND3, FGF9, MLXIPL, ZNF664, DOK6, SPSB4, OR10D1P, CNTNAP2, ST6GALNAC2, GPC3, C11orf87, CHRD, VWA5A, CTA-313A17.5, EGFL6, TMEM184A, KAZN, ANO2, S100P, OLFML1, IRX4, GUCY1B1,
PRRX1, AUTS2, TIMP2, FRMD4B, SOX6, TSPAN11, HDAC4, IGFBP5, LMX1B, PLPP3, RP11-96C23.11, NGEF, ADCY2, INSYN1, ZIC4, RADIL, OMD, FAM3D, FOXC1, ZNF592, FLRT3, TMOD3, ARHGAP17, MCCD1P1, BMS1P3,
LCMT1, MDFIC, ECRG4, GHR, SLC2A12, GUCY1A1, PTN, MN1, FOXP2, ARHGAP23, TMOD2, FXYD1, TGM5, ZIC1, ALDH3A2, LEPR, SLC1A7, ZNF521, KLHL13, GMDS, PTH1R, ARHGAP21, CDC50B, CMKLR1, ROBO2,
OLFML2A, CYYR1, TNXB, KLF3, SH3RF3, PRDM6, TLL2, HTRA3, KIF28P, CAMK1D, LHFPL2, CA6, GNAL, SLC5A9, KLF4, ALCAM, MSX2, TNRC6C, NPNT, CLNS1AP1, SNX21, MEGF9, IGF1R, IL11RA, PODN,
RSPO2, HS6ST1, JAKMIP3, RP11-61D1.3, RHOBTB2, INSRR, PLXNA2, FAM110B, ADAMTS3, CNR1, RP11-310H4.6, KCNMB2, GPR37, EYA4, ZNF503, SETBP1, MROH9, FGF7, LRP4, SEC22C, HMGB1P26, HLF, CACNA2D3, CPZ, IVNS1ABP,
CTBP2, RANBP9, HSPD1P21, CHPT1, FMOD, RP11-146E23.2, TOX, NANOS1, SLC35G1, PLCE1, FGF18, PCSK9, SMTNL2, MYLIP, THPO, RP11-132A1.6, IGF1, TUBBP6, RAET1E, SLC47A1, C1QTNF3, MROH8, HMCN1, GPR20, CYTH3,
RFX2, MBP, TRABD2B, STK24, ANK2, SIPA1L2, RPL18AP15, BTC, DNAH10OS, USP25, DDAH2, TMEM50A, RBMS1, CYBRD1, PTGER4, OGN, XPNPEP2, LURAP1L, AGT, ZNF704, PRKD3, AC068724.1, PEBP4, SWAP70, COL14A1,
MYO5B, PIEZO2, RNF144B, CCNI, NEO1, PANX3, SIK2, LRRC8D, FAM90A24, GALNT1, ABCC1, PPP2R1B, TVP23CP2, PLCL1, OR8G5, PAH, SLC12A1, SYBU, OR9N1P, SHISAL1, RP11-451J24.1, NECAB2, RP11-89C3.2, CTC-461H2.2, CYP46A4P,
GS1-541M1.2, OR8D1, RP11-775E10.1, SLC23A2, DCHS1, SESTD1, MID1, OR8Q1P, SULF2, STK17A, ATP5PBP5, AZGP1P2, RP11-222O23.1, LHCGR, ZC3H12B, OR8D2, PPEF1, OR8G2P, PALM2AKAP2, PTH, MDGA1, POLR2CP1, NDUFB4P6, DCN, AMACR,
SYNDIG1, ELN, RPLP0P1, RP11-719C20.1, CEP68, PIK3C2B, RP11-46B11.2, ITGA9, CAB39L, TFAMP1, CSGALNACT1, LAMP5, JAM3, GS1-388B5.1, NKAIN1, ADIRF, EDN3, CBLL2, SLITRK6, ACOT12, MYLK4, SIX1, FGFR3, AC004386.3, OR7E90P,
RP1-172N19.3, SSUH2, RP11-822E23.3, C6orf89, RP3-468K18.7, FBXL7, PTPRG, SAMD5, CPA1, FAT4, CTD-3141N22.1, GPR78, RCAN2, ZNF501, IL18RAP, AC132008.1, HS6ST2, ZFTA, FAM90A9, FLRT2, SPACA5, CCDC160, RNASEL, LAPTM4A, ARHGEF10,
PLXNA4, MKX, THRB, RAB30, AOC3, RP11-795F19.5, PALM, SERPINI1, CDC42P2, ITGBL1, ZBED3, TEAD1, KDM1B, CNGA4, MTCO3P40, RP5-966M1.5, ROCK2, RP1-13D10.2, PABIR1, MTNR1B, PROSER2, APP, MAN1C1, POU6F1, RP1-72A23.3

Transcription factor: PAX1 (paired box 1)
